R7AR(WBbt:0004002)
Caenorhabditis elegans, WormEnrichr library Anatomic Associations WormBase 2018

Set type: genes associated with an anatomical structure

Genes (26):
ldb-1, mab-21, eat-20, ins-2, cat-2, mab-23, dmd-3, mab-20, sop-3, bbs-5, unc-130, arl-13, osm-12, mec-6, che-2, ceh-13, daf-25, che-13, pkd-2, bbs-8, bbs-1, lov-1, bbs-2, arl-6, osm-5,
mab-3
